# acyl-CoA oxidase activity

Organism: Macaca mulatta
Source: Gene Ontology annotations
Aspect: molecular function
Evidence codes: IEA electronic annotation

Catalysis of the reaction: a 2,3-saturated acyl-CoA + O2 = a (2E)-enoyl-CoA + H2O2.

Genes annotated directly: enables, IEA (4):
- ACOX1 (acyl-CoA oxidase 1)
- ACOX2 (acyl-CoA oxidase 2)
- ACOX3 (acyl-CoA oxidase 3, pristanoyl)
- CRAT (carnitine O-acetyltransferase)

Further genes annotated to more specific terms (1):
ACAA1

Identifier: GO:0003997
Parent terms: is a oxidoreductase activity, acting on the CH-CH group of donors, oxygen as acceptor
Child terms with annotated genes: pristanoyl-CoA oxidase activity (1); long-chain fatty acyl-CoA oxidase activity (3)
